Malignant neoplasm of breast C3 BREAST 3
Homo sapiens, Enrichr library UK Biobank GWAS v1

Set type: genes mapped to variants associated with a trait
Resource: https://www.ukbiobank.ac.uk/tag/gwas/

Genes (23):
CARINH, NTN4, TTC28, MN1, FGFR2, MRTFA, LSP1, MYBPC1, POU5F1B, MRPS30, TERT, KCNU1, ZNF365, EBF1, CCDC170, PTHLH, SYNE1, TOX3, CCND1, CDH13, NEK10, KLF4, HCN1
